sperm part
Homo sapiens, Harmonizome dataset COMPARTMENTS Text-mining Protein Localization Evidence Scores

Any constituent part of a sperm, a mature male germ cell that develops from a spermatid. (Gene Ontology, GO_0097223)

Set type: cellular component
Association: protein-cellular component associations from automated text-mining of biomedical literature
Measurement: association by text-mining

Genes (439):
ATP5MK, KATNAL2, SLC26A8, CATSPERB, CATSPERG, SFXN2, KCNU1, DNAJB13, STARD6, AKAP11, PAQR7, SEPTIN12, SCD5, KLC3, SPAM1, SEPTIN5, CYP24A1, CYP17A1, CATSPER1, AK2, ACR, HAS2, RAPSN, AK1, SEPTIN7,
ACRV1, HSPD1, TJP2, HAS1, SCD, ZPBP, HPRT1, ZAN, GPX4, DNAH9, SHBG, CD46, ZP2, PSMD8, ATP2A2, MSH6, CDSN, SPACA1, VCL, ZP3, ACO2, SREBF1, CHRNA4, SPACA4, ADM,
IZUMO1, CYP51A1, TMEM190, CALCRL, SPINK2, ARSA, RAB3A, SYT6, RAMP2, CALM3, CALM2, CALM1, CD55, ACRBP, NAPA, ADCY2, PLA2G1B, CRISP2, GOPC, SPACA3, C4BPA, C4B, CD59, EXT2, CPLX2,
ZPBP2, CAGE1, INPP5J, STX1B, ZNF77, UBR7, VAPA, PAEP, RAMP1, PLCB1, ADAM2, ALB, EXT1, PLA2G5, CSN1S1, PLAUR, TEX101, CD9, MTBP, HSPA9, P4HTM, PLCZ1, AGBL4, VEZT, DNAJB6,
GPX5, TEKT1, HSPA1B, TES, HYAL4, TEKT3, GPX1, ZP4, GNAZ, ABCB9, FTL, FTH1, CKB, PHB2, CREB3L4, ANXA11, SNAP23, DPY19L2, CBR1, GALNT3, RAMP3, DNAH8, TCP11, SPAG9, SPATA16,
GRK4, ZP1, GRIK4, MGAT4C, DSE, PGR, PCSK4, LYZL4, DPP7, RNF19A, CPLX1, KIFC1, DKKL1, NPTXR, VDAC2, CSNK2A2, NT5E, SERPINA5, UBA1, SELENBP1, CCIN, CALCA, PRIMA1, PATE4, AZU1,
ESPN, CLGN, PATE2, DCXR, LYZL6, VAMP3, SPA17, CAT, GRIK1, OR1J2, KLK11, SPESP1, PRDX5, KLK1, HSPA1A, SOD2, MIF4GD, GSTM5, ESD, WBP2NL, ACP3, TNP2, PRM1, PICK1, EQTN,
ANXA5, FABP9, TESMIN, H1-7, TXNDC8, MRPL58, TSSK2, DYNLT2B, PGAM4, PKDREJ, MFGE8, LYZL2, PATE3, LYZL1, VSTM2A, CAPN11, TSKS, DYDC1, PCDHA3, PRSS45P, SAA2, SMCP, TSPO, CTRL, GGN,
DYNLT4, SPINK13, NAGA, ADCY10, NASP, GLIPR1L1, LCN6, RAPGEF5, FUT5, STX2, BSPH1, LYPD4, RIMBP3, H1-6, GLB1, PRDX6, B4GALT6, GNRH1, OVGP1, NOX5, DPY19L3, HECW2, ATP8B3, UBA52, PNMA6A,
DCHS2, POMT2, PFKFB4, HSPA2, PSMC3, ELSPBP1, PSMA1, MAP3K11, HYAL3, AKAP4, ATP5F1E, WBP2, TRIP12, KRT84, LDHC, STK31, CNGA1, CYLC2, DRC9, MARCHF11, PHF7, MCM8, SYT8, SPAG8, ADCYAP1,
DEGS2, RAB2B, PHTF1, PAFAH1B2, PAFAH1B3, TNP1, GBA2, GNPDA1, GPR83, PLA2G3, TMOD4, GLRA3, SPANXA2, SPANXA1, PRSS58, MRC1, PER1, SAA1, YES1, SP3, FNDC3A, GLRB, USP5, SNAP29, UCHL3,
VPS54, APPBP2, SEC23IP, PRM2, TYSND1, SUN5, CD79A, CSTF2T, CLK3, DEFB126, LALBA, TPST2, KPNA6, TRIP11, UNC13B, ADAMTS10, EPPIN, RUNDC3A, GGNBP1, H1-1, MAN2A2, PRSS1, BLOC1S2, MLPH, CAPZA3,
TGM6, WRNIP1, CATSPER4, LMAN1, LCN8, STX3, NSF, PER2, FLOT2, PTPN7, AKAP12, CREM, PLA2G2D, LGALS7, DCSTAMP, PSMD4, RAB2A, CATSPER3, HSPA4, ADAM15, ACE, CFC1, ASTL, PFN3, CALR3,
USP8, DUSP9, TPST1, RAPGEF4, RPE65, GSX2, CABP1, EXPH5, PLA2G2A, MGAM, JAM3, BPI, STXBP1, CRCP, TBX1, GABBR1, HYAL2, GLIPR1, PRDX4, DNTT, MYO7A, PLA2G10, VCP, CDIPT, NEDD4L,
TH, SPAG7, STX10, STK17B, GANC, DUSP2, AGFG1, CLNK, PPP1CC, SGMS2, GCNT4, PPFIA3, DDX3Y, PYY, DBT, ATP11A, ITGA6, PATE1, AURKAIP1, SPEF2, SGK1, SRSF10, GPR162, GSTA3, DAZL,
GSTA2, GSTA4, GUSB, GSTA1, SRC, PIGG, SLIRP, PKD1, TEKT2, IFT122, VDAC3, ADGRG2, TNFAIP2, ESR2, PPFIA1, CKM, CATSPER2, PGRMC1, MSMB, GCNT1, PLG, OSBP2, ALLC, MAEL, ACTB,
WFDC2, CAMP, LRPAP1, GOT2, CLINT1, GCNT2, SLURP1, FYN, MYO5A, PSMC1, PTPN3, WASH7P, PRAME, H2BC18, H2BC9, H2BC26, H2BC5, HK1, PLB1, H2BC4, H2BC7, WASH6P, HERC1, H2BC1, CCM2,
PRKACA, ITPR3, WASHC1, CAPN2, KITLG, SULT1E1, PKD2, LNX1, GLRA1, RHOB, ALPG, GAPDH, ALPL, ALPP
